Disease: primary coenzyme Q10 deficiency 1
Species: Rattus norvegicus
Database: Rat Genome Database disease ontology annotations
Description: A primary coenzyme Q10 deficiency that has material basis in an autosomal recessive mutation of the COQ2 gene on chromosome 4q21.22-q21.23.
Identifier: DOID:0070238
Synonyms: coenzyme Q deficiency 1; COQ10D1; CoQ deficiency 1; primary CoQ10 deficiency 1; ubiquinone deficiency 1
Parent terms: is a coenzyme Q10 deficiency disease
Evidence codes: ISO sequence orthology

Genes annotated directly (4):
- Coq2 (coenzyme Q2, polyprenyltransferase): ISO from OMIM; ISO from ClinVar PMID:12682339
- Coq8a (coenzyme Q8A): ISO from ClinVar PMID:24033266
- Ppargc1a (PPARG coactivator 1 alpha): ISO from ClinVar PMID:25741868
- Aptx (aprataxin): ISO from ClinVar
